Organism: Homo sapiens
Source: miEAA, GO Annotations indirect mature

microRNAs (10):
- hsa-miR-455-3p
- hsa-miR-186-5p
- hsa-miR-335-5p
- hsa-miR-107
- hsa-miR-652-3p
- hsa-miR-551b-5p
- hsa-miR-100-5p
- hsa-miR-4477a
- hsa-miR-744-5p
- hsa-miR-1244

microRNA set: diamine N-acetyltransferase activity (GO:0004145)
